Organism: Canis lupus familiaris
Source: Gene Ontology annotations
Aspect: molecular function
Evidence codes: IBA biological aspect of ancestor; IEA electronic annotation

Genes annotated directly (4):
- CARD8 (caspase recruitment domain family member 8): enables, IBA; IEA
- NLRP1 (NLR family pyrin domain containing 1): enables, IBA; IEA
- PYCARD (PYD and CARD domain containing): enables, IBA
- TIMM50 (translocase of inner mitochondrial membrane 50): enables, IEA

GO term: cysteine-type endopeptidase activator activity
Binds to and increases the activity of a cysteine-type endopeptidase.
Identifier: GO:0140608
Parent terms: is a endopeptidase activator activity
